Organism: Homo sapiens
Source: Harmonizome dataset HMDB Metabolites of Enzymes
Set type: metabolite
Association: protein-metabolite associations by manual literature curation
Measurement: association by literature curation

Genes (77):
- ARFGAP1 (ARF GTPase activating protein 1)
- PEBP1 (phosphatidylethanolamine binding protein 1)
- ATP8A2 (ATPase phospholipid transporting 8A2)
- SGMS2 (sphingomyelin synthase 2)
- ATP10A (ATPase phospholipid transporting 10A (putative))
- ATP9A (ATPase phospholipid transporting 9A)
- PCTP (phosphatidylcholine transfer protein)
- ATP10B (ATPase phospholipid transporting 10B (putative))
- ATP8B1 (ATPase phospholipid transporting 8B1)
- PLA2G4F (phospholipase A2 group IVF)
- PITPNM3 (PITPNM family member 3)
- CHKA (choline kinase alpha)
- PLA2G15 (phospholipase A2 group XV)
- PEBP4 (phosphatidylethanolamine binding protein 4)
- PCYT1B (phosphate cytidylyltransferase 1B, choline)
- PTDSS1 (phosphatidylserine synthase 1)
- CHPT1 (choline phosphotransferase 1)
- PLA2G2D (phospholipase A2 group IID)
- PLA2G4B (phospholipase A2 group IVB)
- PLSCR3 (phospholipid scramblase 3)
- PLCD3 (phospholipase C delta 3)
- PLA2G1B (phospholipase A2 group IB)
- PLSCR5 (phospholipid scramblase family member 5)
- CEPT1 (choline/ethanolamine phosphotransferase 1)
- PLD2 (phospholipase D2)
- PLA2G2C (phospholipase A2 group IIC)
- LRAT (lecithin retinol acyltransferase)
- PLA2G4D (phospholipase A2 group IVD)
- PLA2G2F (phospholipase A2 group IIF)
- PLA2G2E (phospholipase A2 group IIE)
- PEMT (phosphatidylethanolamine N-methyltransferase)
- CLC (Charcot-Leyden crystal galectin)
- PITPNM1 (phosphatidylinositol transfer protein membrane associated 1)
- PLD4 (phospholipase D family member 4)
- PLA2G12B (phospholipase A2 group XIIB)
- LPCAT1 (lysophosphatidylcholine acyltransferase 1)
- PLSCR4 (phospholipid scramblase 4)
- SGMS1 (sphingomyelin synthase 1)
- ATP8B4 (ATPase phospholipid transporting 8B4 (putative))
- ATP11A (ATPase phospholipid transporting 11A)
- PLA2G3 (phospholipase A2 group III)
- PLA2G10 (phospholipase A2 group X)
- PLB1 (phospholipase B1)
- PLA2G2A (phospholipase A2 group IIA)
- LPCAT3 (lysophosphatidylcholine acyltransferase 3)
- ABCB4 (ATP binding cassette subfamily B member 4)
- ATP11B (ATPase phospholipid transporting 11B (putative))
- PCYT1A (phosphate cytidylyltransferase 1A, choline)
- SCGB1A1 (secretoglobin family 1A member 1)
- PLA2G12A (phospholipase A2 group XIIA)
- PLD1 (phospholipase D1)
- ATP8A1 (ATPase phospholipid transporting 8A1)
- PLA2G5 (phospholipase A2 group V)
- APOA5 (apolipoprotein A5)
- PLD3 (phospholipase D family member 3)
- LYPLA2 (lysophospholipase 2)
- ATP8B3 (ATPase phospholipid transporting 8B3)
- LPCAT2 (lysophosphatidylcholine acyltransferase 2)
- LYPLA1 (lysophospholipase 1)
- ATP10D (ATPase phospholipid transporting 10D (putative))
- BDH1 (3-hydroxybutyrate dehydrogenase 1)
- ATP8B2 (ATPase phospholipid transporting 8B2)
- PITPNM2 (phosphatidylinositol transfer protein membrane associated 2)
- PLA2G4E (phospholipase A2 group IVE)
- PLSCR1 (phospholipid scramblase 1)
- PITPNB (phosphatidylinositol transfer protein beta)
- PLA2G6 (phospholipase A2 group VI)
- MOGAT2 (monoacylglycerol O-acyltransferase 2)
- PITPNA (phosphatidylinositol transfer protein alpha)
- PLD6 (phospholipase D family member 6)
- LCAT (lecithin-cholesterol acyltransferase)
- PLTP (phospholipid transfer protein)
- PNPLA6 (patatin like domain 6, lysophospholipase)
- PLA2G4A (phospholipase A2 group IVA)
- PLA2G4C (phospholipase A2 group IVC)
- PLSCR2 (phospholipid scramblase 2)
- ATP11C (ATPase phospholipid transporting 11C (ATP11C blood group))

Set: PC(20:3(5Z,8Z,11Z)/20:5(5Z,8Z,11Z,14Z,17Z))
Link: http://www.hmdb.ca/metabolites/HMDB08380
